sperm nonmotile
Caenorhabditis elegans, WormBase phenotype annotations

The mature male gametes lack self-propelled movement.

Identifier: WBPhenotype:0000387
Parent terms: is a germ cell physiology variant

Genes whose perturbation gives this phenotype (6):
- fer-1 (C2 domain-containing protein;Sperm vesicle fusion protein fer-1): (allele) WB:WBVar00087742
- elt-1 (GATA-type domain-containing protein;Transcription factor elt-1): (RNAi) WBPaper00034714
- eri-3 (Reverse transcriptase domain-containing protein): (allele) WB:WBVar00087744
- fer-7: (allele) WB:WBVar00087753
- inpp-5K (Inositol polyphosphate 5-phosphatase): (allele) WBPaper00035231
- mib-1 (RING-type domain-containing protein): (allele) WB:WBVar00087743; (allele) WB:WBVar00087745
